SLC30A1 (Homo sapiens): relations recorded in MSigDB transcription factor motif sets

SLC30A1 has its expression controlled by GATA3; MEF2A; PITX2; TBP; TCF12.